# NONMMUG019750

Organism: Mus musculus
Source: miEAA, NPInter mature

microRNAs (13):
mmu-miR-218-5p, mmu-miR-7002-3p, mmu-miR-20a-5p, mmu-miR-106a-5p, mmu-miR-6383, mmu-miR-93-5p, mmu-miR-138-5p, mmu-miR-5129-3p, mmu-miR-106b-5p, mmu-miR-339-5p, mmu-miR-20b-5p, mmu-miR-17-5p, mmu-miR-544-5p
